ZNF250 (zinc finger protein 250)
Homo sapiens, ChEA3 tissue library, fibroblast

Content: genes co-expressed with the factor in samples of this tissue

Co-expressed genes (300):
RNF222, RP5-1000K24.2, NCMAP, FAM227A, CATIP, ZNF665, FCAR, ACSM3, ABCA13, SV2C, PLIN5, AC005281.1, MTND1P10, CFAP69, PIGR, GLRA3, CD160, CD28, RP5-1198O20.5, RP11-307A17.2, DELEC1, MTCO1P25, NUCLEOLINP1, ZNF793, RP11-44F14.1,
SPN, FRMD4B, AC012454.4, COL28A1, GVINP1, RPS6KA5, DNAH2, VAV1, DNASE1L3, FAM153B, ZNF774, ZNF713, METTL15, SLC26A8, HELB, TCF23, VWC2, ARL11, HTN3, SERPINA10, NOS1, WHAMMP3, PPP5D1P, RGR, FAM221A,
ACOT11, AC093698.1, HINFP, ZNF530, TCERG1L, MAP3K15, ELMO1, ATP6V0D2, ODCP, TNFRSF9, PDE6A, ZNF555, IKZF3, PIWIL2, CFAP92, ZC3H12D, C2orf81, RP11-644F5.10, CTB-167G5.6, FCRL2, MRPS5, CCDC125, VENTXP4, DYNC2LI1, RIMS2,
RPL9P28, ZNF440, AC156455.2, DRC8, SLC1A6, SULT2B1, RP11-153M7.3, EYS, ACSL6, MPIG6B, CLEC7A, GTF2IP7, AC110926.4, CCDC198, KLRD1, HAMP, BNIP3P1, SLC4A1APP1, CATSPERG, CYP27C1, RPAP2, YWHAQP5, PKD2L2, KCNB1, TRAPPC2,
PRRG4, ZNHIT3, RP11-257K9.8, UGT1A7, CRTAM, RP11-646I6.3, AGO3, GGT6, ANKRD23, RP11-294O2.1, FAM216B, PTPN7, SCAMP1, ZNF383, RRN3P1, TMED5, NDST4, ANKRD36BP2, ERVMER34-1, LINC02210, ELOVL7, KLHL32, SLC52A1, PCDHA4, RBM48,
LRTOMT, FNIP1, RPL35P5, DNAAF1, RP11-266L9.1, RP11-382D8.5, HSPE1P27, SH2D6, DNAJC27, ACBD7, BCAS3, TF, AC004813.1, CRX, INTU, SMAD2, ZKSCAN3, ZNF814, GABRG3, MYCBPAP, CEACAM1, C4BPB, TOGARAM2, CA5A, ATP10B,
RP11-627K11.1, MYLK3, RPS6P20, C5AR2, TBCCD1, ZRSR2, RUNX1T1, PABPC1P11, KCNA7, TCAF2, UBE2L5, NOS2P3, ZNF580, NLRC3, CYP20A1, CTD-2014N11.1, ZNF486, TSLIG3C, OPRD1, PIGP, GSDMB, CCDC122, NOTCH4, TMEM212, MLXIPL,
PLEKHD1, SUN3, ZBTB43, IYD, ZNF557, GPR141, HERC2P5, PCDHGA8, LRRD1, MAGEB3, OPHN1, CXCR2, MPV17L, PRAM1, SEMA5A, SPATA6L, TMEM106A, RIC3, ZNF471, HERC2P8, ANKRD36B, GYG2P1, SLFN12L, GLIPR1L2, FBXO24,
EFHC1, INPP5B, TAF8, C12orf76, BNIP3P28, UNC13C, ABHD1, AARD, LRRC57, RHOH, LRRC43, FOXL2NB, CARD14, PAAF1, ZNF674, EPB41L4A, CHST6, PTEN, SLC4A1AP, NOPCHAP1, KRABD5, PINLYP, CLEC3A, AC013474.4, TIRAP,
LRP2BP, ALG11, GRM7, C15orf40, TNR, SPACA9, ACSM2A, CYSLTR1, WHAMM, RP11-402K9.1, AKR1B15, ZNF345, ZNF556, TIGD1, NPAP1, EIF4E, CDIN1, RP5-961K14.2, BORCS8, AP002962.1, CATSPER2, FER1L5, RP11-687F6.4, LILRB5, ZNF169,
NECTIN4, AC008565.1, PPP2R5C, FAM228B, KIR3DX1, ZNF684, IAH1, HBD, CGAS, FBXW10, UNC80, PKD1L2, CSF3R, LA16C-431H6.6, ESYT3, AC016712.1, LRIG2, ZNF726, RPL15P3, C2orf92, NLRP12, OTUD6A, GPR82, CFAP107, GSDMC,
FRRS1L, TMEM192, ZNF91, CSNK1A1, A1BG, ZNF8, CYP46A1, ZNF844, ACKR2, CEACAM22P, SRGAP3, DUXAP7, PGM5P2, OTUD7B, ARHGEF39, ZNF20, SCART1, PTGR1, IGHVII-20-3, TTPA, ZC3H10, ZNF490, LRCH3, BCAS4, AL023806.1
